# Paracoccidioidomycosis

Organism: Homo sapiens
Source: Harmonizome dataset HuGE Navigator Gene-Phenotype Associations
Set type: phenotype
Association: gene-phenotype associations by automated GWAS curation
Measurement: genetic association by text-mining

A primary systemic mycosis that results_in systemic fungal infection located_in mucosa, located_in lymph nodes, located_in bone, located_in skin or located_in lungs, has_material_basis_in Paracoccidioides brasiliensis. (Human Disease Ontology, DOID_12662)

Genes (7):
CTLA4, HLA-DQB1, HLA-DRB1, IFNG, IL10, IL4, TNF
